Organism: Homo sapiens
Source: Comparative Toxicogenomics Database

Marker or mechanism genes (3):
- CYP2D6 (cytochrome P450 family 2 subfamily D member 6 (gene/pseudogene)): PMID 15570195
- GCH1 (GTP cyclohydrolase 1): PMID 17368676
- PDE8B (phosphodiesterase 8B): PMID 20085714

Therapeutic target genes (2):
- NTS (neurotensin): PMID 8036282
- NPY (neuropeptide Y): PMID 10675796

Disease: Muscle Rigidity
Identifier: MESH:D009127
